pupal l-LNv Pdf neuron
Drosophila melanogaster, Alliance of Genome Resources curated wild-type expression

Pdf (FBgn0023178) neuron of the pupal period-expressing LNv cluster with a large cell body and generally located more dorsally than the s-LNv neurons. These cells begin to express Pdf at approximately 50% of pupal development.

Identifier: FBbt:00100174
Synonyms: large PDFMe
Parent terms: is a neurosecretory cell of brain; is a pupal Pdf neuron; is a pupal LN period neuron

Genes expressed here (3):
- Pdf (Pigment-dispersing factor): (pupal stage, immunohistochemistry) PMID:9087517
- per (period): (pharate adult stage, in situ reporter) PMID:9254686
- tim (timeless): (prepupal stage, in situ reporter) PMID:10842219
